microRNA set: Rassf10
Species: Mus musculus
Database: miEAA, miRTarBase mature

microRNAs (6):
mmu-miR-374c-5p, mmu-miR-429-3p, mmu-miR-329-3p, mmu-miR-200b-3p, mmu-miR-362-3p, mmu-miR-200c-3p
